Gene set: PMC8899028-Table 1.docx-0-ABL1 ABL1
Species: Homo sapiens
Database: Enrichr library Rummagene kinases
Study: PMC8899028
Set type: gene sets mined from supplementary tables of open-access papers
Resource: https://rummagene.com/

Genes (48):
- ACVR2A (activin A receptor type 2A)
- AFF3 (ALF transcription elongation factor 3)
- AKT1 (AKT serine/threonine kinase 1)
- AKT2 (AKT serine/threonine kinase 2)
- AKT3 (AKT serine/threonine kinase 3)
- ALK (ALK receptor tyrosine kinase)
- ANK1 (ankyrin 1)
- APC (APC regulator of Wnt signaling pathway)
- AR (androgen receptor)
- ARAF (A-Raf proto-oncogene, serine/threonine kinase)
- AREG (amphiregulin)
- ARHGAP5 (Rho GTPase activating protein 5)
- ARID1A (AT-rich interaction domain 1A)
- ARNT (aryl hydrocarbon receptor nuclear translocator)
- ASXL1 (ASXL transcriptional regulator 1)
- ATM (ATM serine/threonine kinase)
- ATR (ATR checkpoint kinase)
- AURKA (aurora kinase A)
- AXL (AXL receptor tyrosine kinase)
- B2M (beta-2-microglobulin)
- BAP1 (BRCA1 associated deubiquitinase 1)
- BAZ1A (bromodomain adjacent to zinc finger domain 1A)
- BCL2 (BCL2 apoptosis regulator)
- BCOR (BCL6 corepressor)
- BLM (BLM RecQ like helicase)
- BMP5 (bone morphogenetic protein 5)
- BRAF (B-Raf proto-oncogene, serine/threonine kinase)
- BRCA1 (BRCA1 DNA repair associated)
- BRCA2 (BRCA2 DNA repair associated)
- BRIP1 (BRCA1 interacting DNA helicase 1)
- BTK (Bruton tyrosine kinase)
- CARS1 (cysteinyl-tRNA synthetase 1)
- CBL (Cbl proto-oncogene)
- CCND1 (cyclin D1)
- CCND2 (cyclin D2)
- CCND3 (cyclin D3)
- CCNE1 (cyclin E1)
- CD274 (CD274 molecule)
- CDH1 (cadherin 1)
- CDH10 (cadherin 10)
- CDK12 (cyclin dependent kinase 12)
- CDK4 (cyclin dependent kinase 4)
- CDK6 (cyclin dependent kinase 6)
- CDKN1A (cyclin dependent kinase inhibitor 1A)
- CDKN1B (cyclin dependent kinase inhibitor 1B)
- CDKN2A (cyclin dependent kinase inhibitor 2A)
- CDKN2B (cyclin dependent kinase inhibitor 2B)
- CDKN2C (cyclin dependent kinase inhibitor 2C)
